Gene list: Kidney development
Species: Homo sapiens
Database: Harmonizome dataset Reactome Pathways 2024
Description: The process whose specific outcome is the progression of the kidney over time, from its formation to the mature structure. The kidney is an organ that filters the blood and/or excretes the end products of body metabolism in the form of urine. (Gene Ontology, GO_0001822)
Link: https://reactome.org/PathwayBrowser/#/R-HSA-9830369
Set type: pathway
Association: protein-pathway associations from curated pathways
Measurement: association by literature curation

Genes (46):
- BMP4 (bone morphogenetic protein 4)
- CTNNB1 (catenin beta 1)
- DLL1 (delta like canonical Notch ligand 1)
- EMX2 (empty spiracles homeobox 2)
- EYA1 (EYA transcriptional coactivator and phosphatase 1)
- FGF2 (fibroblast growth factor 2)
- FOXC1 (forkhead box C1)
- FOXC2 (forkhead box C2)
- GATA3 (GATA binding protein 3)
- GDNF (glial cell derived neurotrophic factor)
- GFRA1 (GDNF family receptor alpha 1)
- GREM1 (gremlin 1, DAN family BMP antagonist)
- HNF1B (HNF1 homeobox B)
- HNF4A (hepatocyte nuclear factor 4 alpha)
- HOXA11 (homeobox A11)
- HOXA6 (homeobox A6)
- HOXB4 (homeobox B4)
- HOXC11 (homeobox C11)
- HOXD11 (homeobox D11)
- ID4 (inhibitor of DNA binding 4)
- IRX1 (iroquois homeobox 1)
- IRX2 (iroquois homeobox 2)
- ITGA8 (integrin subunit alpha 8)
- ITGB1 (integrin subunit beta 1)
- JAG1 (jagged canonical Notch ligand 1)
- LFNG (LFNG O-fucosylpeptide 3-beta-N-acetylglucosaminyltransferase)
- LHX1 (LIM homeobox 1)
- MECOM (MDS1 and EVI1 complex locus)
- NPNT (nephronectin)
- OSR1 (odd-skipped related transcription factor 1)
- PAX2 (paired box 2)
- PAX8 (paired box 8)
- PCDH19 (protocadherin 19)
- PLAC8 (placenta associated 8)
- POU3F3 (POU class 3 homeobox 3)
- RET (ret proto-oncogene)
- ROBO2 (roundabout guidance receptor 2)
- SALL1 (spalt like transcription factor 1)
- SIX1 (SIX homeobox 1)
- SIX2 (SIX homeobox 2)
- SLIT2 (slit guidance ligand 2)
- WFDC2 (WAP four-disulfide core domain 2)
- WNT11 (Wnt family member 11)
- WNT4 (Wnt family member 4)
- WNT9B (Wnt family member 9B)
- WT1 (WT1 transcription factor)
